potassium channel activity (GO:0005267)
Caenorhabditis elegans, WormEnrichr library GO Molecular Function GeneRIF Predicted zscore

Set type: genes predicted for the term from their co-expression with genes already linked to it

Genes (200):
npr-2, dop-5, tag-180, tpa-1, DH11.5, ncr-1, ida-1, T12A7.2, inx-1, unc-103, unc-1, camt-1, W05H12.1, jph-1, twk-2, dop-2, saeg-1, T13H5.1, C34F6.10, exp-2, cca-1, unc-7, nlp-14, daf-5, jip-1,
slo-1, scd-2, unc-10, cla-1, unc-13, cest-19, gar-1, rab-3, unc-68, unc-64, tyra-3, nlg-1, lin-2, C26D10.6, ace-2, gpcp-1, abts-3, lec-3, mpz-1, trk-1, ncs-2, feh-1, qui-1, gbb-2, unc-53,
gar-2, egl-10, T28D6.5, aex-3, unc-104, cha-1, T23F2.2, dmsr-8, hif-1, clh-2, ilcr-1, unc-73, ncx-4, gpa-7, pdfr-1, pef-1, lin-14, egl-19, prhg-1, egl-21, nlp-8, arcp-1, grk-2, ncx-2, dop-1,
nrsn-1, tmc-1, unc-18, kin-29, xbx-5, pll-1, shl-1, kin-1, dpf-1, atln-2, slo-2, dyc-1, lgc-39, rhgf-1, ZK265.7, frm-8, rpy-1, nep-21, cdka-1, acy-3, gfrl-1, bug-1, unc-9, C03H5.6, rimb-1,
F28E10.1, seb-3, twk-17, nep-26, T28D6.4, H11E01.3, pde-4, kvs-3, unc-14, F10E7.9, F32B5.7, acy-1, gap-1, cal-4, unc-2, lev-10, marc-5, dgk-5, kcc-2, amt-3, K05F1.6, cfi-1, pitp-1, mrp-1, syd-1,
mgl-3, unc-82, mca-3, frm-3, dyn-1, spv-1, glt-4, rgs-6, unc-49, jnk-1, sbt-1, ckr-2, sipa-1, tom-1, pghm-1, trp-2, egl-8, unc-80, ZC581.9, unc-36, nrx-1, F21D12.3, egl-2, ptl-1, clip-1,
dmsr-1, klp-4, nca-2, glc-3, unc-79, aat-5, cab-1, gcy-28, rbf-1, lfi-1, nhr-1, hda-4, dlk-1, snt-4, unc-58, nep-2, unc-31, gbb-1, cpna-5, unc-41, mfsd-6, eat-4, mec-1, rig-6, olrn-1,
lgc-50, kcnl-1, rskn-2, unc-77, kin-2, lgc-56, nep-11, npr-28, lim-9, H10E21.5, ccb-1, cccp-1, nssp-70, pde-6, tax-6, F54G2.1, dgk-1, pde-1, ceh-18, mig-39, plc-1, madd-4, zfh-2, mgl-2, unc-43
